abnormal dendritic cell differentiation
Mus musculus, Mouse Genome Informatics, Mammalian Phenotype annotations of single-gene genotypes

atypical production of or inability to produce a cell of hematopoietic origin, typically resident in particular tissues, specialized in the uptake, processing, and transport of antigens to lymph nodes for the purpose of stimulating an immune response via T cell activation

Identifier: MP:0008115
Synonyms: abnormal dendritic cell maturation
Parent terms: is a abnormal cell differentiation; is a abnormal leukopoiesis; is a abnormal dendritic cell morphology

Genes whose perturbation gives this phenotype (16):
- Azi2 (5-azacytidine induced gene 2): Azi2<tm1Aki>/Azi2<tm1Aki> PMID:23610142
- Batf3 (basic leucine zipper transcription factor, ATF-like 3): Batf3<tm1Kmm>/Batf3<tm1Kmm> PMID:19008445
- Bcl11a (BCL11 transcription factor A): Bcl11a<tm1Ngc>/Bcl11a<tm1Ngc> PMID:24591644
- Fcgr1 (Fc receptor, IgG, high affinity I): Fcgr1<tm1Jgjw>/Fcgr1<tm1Jgjw> PMID:9892619
- Il13 (interleukin 13): Il13<tm1.1Anjm>/Il13<tm1.1Anjm> PMID:17182558
- Il1rn (interleukin 1 receptor antagonist): Il1rn<tm1Sush>/Il1rn<tm1Sush> PMID:15749858
- Il4 (interleukin 4): Il4<tm2Nnt>/Il4<tm2Nnt> PMID:17182558
- Jak3 (Janus kinase 3): Jak3<tm1Ljb>/Jak3<tm1Ljb> PMID:16020505
- Mir142hg (Mir142 host gene (non-protein coding)): Mir142hg<Gt(IST11580H2)Tigm>/Mir142hg<Gt(IST11580H2)Tigm> PMID:24352241
- Myd88 (myeloid differentiation primary response gene 88): Myd88<tm1Aki>/Myd88<tm1Aki> PMID:18656388
- Pirb (paired Ig-like receptor B): Pirb<tm1Ttk>/Pirb<tm1Ttk> PMID:12021780
- Runx3 (runt related transcription factor 3): Runx3<tm1Yg>/Runx3<tm1Yg> PMID:14765120; Runx3<tm2Yg>/Runx3<tm2Yg> PMID:16651517
- Tarm1 (T cell-interacting, activating receptor on myeloid cells 1): Tarm1<tm1Yiw>/Tarm1<tm1Yiw> PMID:33397982
- Tnfsf15 (tumor necrosis factor (ligand) superfamily, member 15): Tnfsf15<tm1Cdon>/Tnfsf15<tm1Cdon> PMID:18411337
- Traf6 (TNF receptor-associated factor 6): Traf6<tm1Ywc>/Traf6<tm1Ywc> PMID:14499111
- Vdr (vitamin D (1,25-dihydroxyvitamin D3) receptor): Vdr<tm1Ska>/Vdr<tm1Ska> PMID:17959935
